SLC29A3 (Homo sapiens): relations recorded in curated interaction databases

SLC29A3 interacts with CREB3 (IntAct/BioGRID) [PMID 25910212]; RIGI (BioGRID) [PMID 32513696].